Gene list: Ross River virus nsP2 protein
Species: Homo sapiens
Database: Enrichr library Virus-Host PPI P-HIPSTer 2020
Set type: human proteins that interact, or are predicted to interact, with a virus or viral protein
Resource: http://phipster.org/

Genes (16):
YWHAQ, YWHAH, PFAS, GRB2, ELAVL1, RB1, YWHAG, YWHAB, SIRT1, YWHAZ, YWHAE, ITGA4, SFN, SRC, BRCA1, CSNK2A1
